CEP72 (Homo sapiens): relations recorded in curated interaction databases

CEP72 interacts with ADGRG4 (BioGRID) [PMID 23443559]; AHCYL1 (IntAct/BioGRID) [PMID 28514442, 33961781]; AHCYL2 (IntAct/BioGRID) [PMID 28514442, 33961781]; AKAP9 (DIP) [PMID 26297806]; AMOT (BioGRID) [PMID 34079125]; ATXN7 (IntAct/BioGRID) [PMID 21078624]; BRCA1 (BioGRID) [PMID 26831064]; CATIP (IntAct/BioGRID) [PMID 25416956]; CCDC13 (IntAct) [PMID 24816561]; CCDC14 (IntAct/DIP/BioGRID) [PMID 24613305, 26297806, 26496610, 34079125]; CCHCR1 (DIP) [PMID 26297806]; CDK5RAP2 (IntAct/DIP) [PMID 26297806]; CEP120 (IntAct/BioGRID) [PMID 26638075]; CEP128 (IntAct/BioGRID) [PMID 26638075]; CEP131 (DIP) [PMID 26297806]; CEP135 (IntAct/BioGRID) [PMID 26496610, 26638075, 34079125]; CEP152 (DIP) [PMID 26297806]; CEP162 (IntAct/BioGRID) [PMID 26638075]; CEP170 (DIP) [PMID 26297806]; CEP290 (IntAct/BioGRID) [PMID 26638075]; CEP43 (IntAct/BioGRID) [PMID 26496610]; CEP63 (IntAct/BioGRID) [PMID 26638075]; CEP89 (IntAct/BioGRID) [PMID 26638075]; CHAF1B (IntAct/BioGRID) [PMID 28514442]; CHCHD3 (IntAct/BioGRID) [PMID 32296183].
CEP72 interacts with CNOT9 (BioGRID) [PMID 29395067]; CSNK1E (IntAct/BioGRID) [PMID 26496610]; CTU2 (IntAct/BioGRID) [PMID 28514442]; CUL3 (BioGRID) [PMID 35563538]; DCTN1 (BioGRID) [PMID 34079125]; DCTN2 (BioGRID) [PMID 34079125]; DDB1 (BioGRID) [PMID 23443559]; DSP (IntAct/BioGRID) [PMID 26496610]; DYNLL1 (IntAct/BioGRID) [PMID 26496610]; FAM161A (IntAct/BioGRID) [PMID 32296183]; FAM90A1 (IntAct/BioGRID) [PMID 25416956]; FHIP1B (IntAct) [PMID 34882091]; FXR1 (IntAct/BioGRID) [PMID 21653829]; GAN (BioGRID) [PMID 26460568]; GGA1 (IntAct/BioGRID) [PMID 28514442, 33961781]; GOLGA6L9 (IntAct/BioGRID) [PMID 32296183]; HAUS2 (IntAct/BioGRID) [PMID 26496610]; HNRNPH1 (BioGRID) [PMID 26760575]; HOMER1 (IntAct/BioGRID) [PMID 28514442, 33961781]; HSPA1A (BioGRID) [PMID 23443559]; HSPA1B (BioGRID) [PMID 23443559]; HSPA5 (IntAct/BioGRID) [PMID 26496610]; HSPA7 (BioGRID) [PMID 23443559]; IGHM (BioGRID/HPRD) [PMID 16189514]; IL16 (IntAct/BioGRID) [PMID 32296183].
CEP72 interacts with INCA1 (IntAct/BioGRID) [PMID 32296183]; KIAA0408 (IntAct/BioGRID/HPRD) [PMID 16189514]; KIAA0753 (IntAct/DIP/BioGRID) [PMID 24613305, 26297806, 26638075]; KIF7 (IntAct/BioGRID) [PMID 26496610]; KIZ (IntAct) [PMID 19536135]; KRT18 (BioGRID) [PMID 34079125]; KRT19 (BioGRID) [PMID 34079125]; KRT8 (BioGRID) [PMID 34079125]; LATS2 (BioGRID) [PMID 24255178]; LCA5 (IntAct/BioGRID) [PMID 26638075]; LNX1 (IntAct/BioGRID/HPRD) [PMID 16189514, 29892012, 31515488, 32296183]; LRRK2 (IntAct) [PMID 24947832]; LZTS2 (BioGRID) [PMID 29395067]; MAPRE1 (IntAct/BioGRID) [PMID 26496610]; MCM10 (IntAct/BioGRID/HPRD) [PMID 16189514, 31515488]; MED4 (IntAct/BioGRID) [PMID 25281560]; MIB1 (BioGRID) [PMID 31462741]; MOB3C (BioGRID) [PMID 37536630]; MUCL1 (BioGRID) [PMID 33961781]; NDC80 (BioGRID) [PMID 34079125]; NEDD1 (IntAct/BioGRID) [PMID 26496610]; NHLRC2 (BioGRID) [PMID 31594818]; NME7 (IntAct/BioGRID) [PMID 25416956, 27107012, 31515488, 32296183]; NR3C1 (BioGRID) [PMID 31182584]; ODF2 (IntAct/BioGRID) [PMID 26638075].
CEP72 interacts with OFD1 (IntAct/BioGRID) [PMID 26496610, 26638075]; OPTN (IntAct) [PMID 32814053]; PCLO (BioGRID) [PMID 23443559]; PCM1 (IntAct/DIP/BioGRID/HPRD) [PMID 10688190, 16189514, 19447967, 23443559, 26297806, 26638075 and 2 more]; PCNT (IntAct/DIP/BioGRID) [PMID 26297806, 26496610]; PIBF1 (DIP) [PMID 26297806]; PIN4 (IntAct/BioGRID) [PMID 25416956, 31515488]; POC5 (IntAct/BioGRID) [PMID 26638075]; PPP2CB (IntAct/BioGRID) [PMID 26496610]; PPP2R3C (IntAct/BioGRID) [PMID 26496610]; PRKAR2B (IntAct/BioGRID) [PMID 26496610]; PRKN (BioGRID) [PMID 35256949]; PSMA1 (IntAct/BioGRID) [PMID 25416956]; RASSF7 (IntAct/BioGRID) [PMID 26186194, 28514442, 33961781]; RAVER1 (BioGRID) [PMID 23443559]; RET (BioGRID) [PMID 16189514, 19447967, 23443559, 26638075, 34079125]; RGS3 (IntAct/BioGRID) [PMID 28514442, 33961781]; RHOBTB2 (BioGRID) [PMID 31871319]; RIGI (BioGRID) [PMID 32513696]; SAV1 (IntAct/BioGRID) [PMID 24255178]; SEPTIN11 (BioGRID) [PMID 33961781]; SEPTIN6 (BioGRID) [PMID 26186194]; SHANK3 (IntAct/BioGRID) [PMID 21653829]; SLC4A10 (BioGRID) [PMID 23443559]; SMARCA2 (IntAct/BioGRID) [PMID 21653829].
CEP72 interacts with SOX13 (BioGRID) [PMID 33961781]; SPAG5 (IntAct/DIP) [PMID 26297806]; SPATA2 (IntAct/BioGRID/HPRD) [PMID 16189514]; SPATA24 (IntAct/BioGRID) [PMID 25416956, 28514442, 33961781]; SPICE1 (IntAct/BioGRID) [PMID 26638075]; SRSF2 (BioGRID) [PMID 25416956]; STAMBPL1 (IntAct/BioGRID) [PMID 25416956, 32296183]; SYNE3 (BioGRID) [PMID 34079125]; TBC1D4 (BioGRID) [PMID 23443559]; TDRD3 (BioGRID) [PMID 29395067]; TMPRSS2 (BioGRID) [PMID 34709727]; TOLLIP (BioGRID) [PMID 33545068]; TPTE2 (IntAct/BioGRID) [PMID 27880917]; TRAP1 (BioGRID) [PMID 23443559]; TRIM25 (BioGRID) [PMID 29117863]; TUBA1C (BioGRID) [PMID 23443559]; TUBG1 (IntAct) [PMID 19536135]; TUBGCP4 (IntAct) [PMID 27107012]; UBE2I (IntAct/BioGRID) [PMID 26496610]; VIRMA (BioGRID) [PMID 29507755]; WDR5 (IntAct/BioGRID) [PMID 27705803]; ZBTB16 (IntAct/BioGRID/HPRD) [PMID 16189514]; ZKSCAN1 (IntAct/BioGRID) [PMID 28514442, 33961781]; ZNF417 (IntAct/BioGRID/HPRD) [PMID 16189514]; ZNF688 (BioGRID) [PMID 26871637].
CEP72 interacts with ZNF785 (BioGRID) [PMID 26871637].